B- and T-lymphocyte attenuator (BTLA)
Therapeutic Target Database, clinical trial target

Gene: BTLA
Synonyms: CD272; B- and T-lymphocyte-associated protein
Function: May interact in cis (on the same cell) or in trans (on other cells) with TNFRSF14. In cis interactions, appears to play an immune regulatory role inhibiting in trans interactions in naive T cells to maintain a resting state. In trans interactions, can predominate during adaptive immune response to provide survival signals to effector T cells. Inhibitory receptor on lymphocytes that negatively regulates antigen receptor signaling via PTPN6/SHP-1 and PTPN11/SHP-2.

Drugs by highest clinical status
Phase 2: LY3361237
Phase 1: JS004
